# ZNF79 (zinc finger protein 79)

Organism: Homo sapiens
Source: ChEA3 tissue library, urinary
Content: genes co-expressed with the factor in samples of this tissue

Co-expressed genes (300):
GLE1, POLR1E, CENPN, CCNF, OBI1, GPRIN1, HSPA14, RCC1, SUV39H1, NOP14, DNAJC9, CTD-2116N17.1, RRP7A, FOXD3, LRRC59, TAF5L, RP3-461F17.3, BMS1, TMED7-TICAM2, LL22NC03-80A10.6, PALB2, PRIM2, ESS2, CTD-3138B18.4, DIAPH3,
C5orf34, MRGBP, MTHFD1L, TTC4, ABCF2, KDM8, NOL10, ENHO, EDC4, KDM4D, TBX20, AC004381.6, SACK1D, AEN, EOLA2, RANGAP1, ASF1B, ELOA, SPECC1L, MED27, POFUT1, UCK2, NEIL3, STC2, UBE3C,
RRM1, KTI12, L3MBTL2, MELK, ZNF416, AMOTL1, CDC123, RARS1, TCF19, RACGAP1, CDCA5, NCAPG, PRMT2IP, HEATR3, RRN3, AC093724.2, ZNF367, CCDC85C, CTD-2547E10.3, GRK6, DHX37, EEF2KMT, IMPDH1, CCDC86, CHSY3,
NCAPG2, E2F1, ADSL, DCLRE1B, THSD1, TOMM40, RP11-145E5.5, HROB, KLHL18, PRMT5, RCL1, SAPCD2, UIMC1, CTD-2547E10.6, C3orf80, NOP9, CLPB, BEND3P3, BORA, CCNQ, WDR77, RHOQP1, RPTOR, TCOF1, RP11-632K20.2,
IQCC, DUS2, MGAT2, MFAP3, FOXK2, ALG10, HAND2, NOB1, FBXO31, PELI3, LRR1, FREY1, ORC1, IARS1, MANEAL, CENPA, RBAK-RBAKDN, ZNF256, MASTL, ZNF57, CDC6, TANGO6, GEMIN5, KIF20A, ZNF629,
ULK4P3, FEN1, HASPIN, NCAPD3, LA16C-60H5.7, CTPS1, TSSK5P, SHQ1, MCM10, CENPI, ODF2, MTA2, SLX4, CDCA2, GPATCH3, AURKA, RPS7P1, CCNE2, C9orf40, CSPG4P11, KRT8P50, FAF2, MRPS31P4, DUXAP8, CASP8AP2,
ULBP3, INCENP, SNX18P7, RP11-206L10.8, ZC3HC1, PRC1, PCNA, ZWINT, GEMIN4, TTC23, C3orf38, ZNF408, FADD, MSTO1, ATP5MF-PTCD1, GNPNAT1, TUBA1B, CDC45, AMMECR1L, SGO1, AC003002.6, HEATR5A, NRG2, BYSL, ISL1,
EXO5, FIGNL1, RAET1K, PKMYT1, NANP, TRIM35, RECQL4, ULK4P1, MTFR2, PLK1, PAQR4, TK1, RP11-73M18.2, ZNRF2P2, TP73, RFX5, RPL13AP25, COLGALT1, MCM5, RIOX1, ZNF174, KIF2C, C17orf67, TUBB8P11, RNF26,
CLP1, CDK2, NCAPH, THOC3, RAET1G, TRIM37, ERCC6L, GTSE1, KIF18A, IL9RP3, DESI1, KIF24, DSN1, DTL, RP11-163E9.2, ZCCHC18, DDX39A, HDAC3, IRAK1, NOC2L, PCGF6, CDCA4, TPX2, CENPO, IPPK,
H2BC20P, BIRC5, PRAC2, PA2G4, MYBL2, SMARCAL1, LDHAL6B, MED6, ZNF887P, FBXL22, PUSL1, UCHL3, NME2, PBK, SPIN4, STIL, CEP55, NPM1P26, AARS2, ENPP7P4, FHL1, EXOC2, RPL13AP7, NUP37, NBEAP3,
LHX2, GFER, HMMR, EXO1, RBFA, CH17-13I23.3, DEPDC1, CDCA8, TCAF1P1, SLC71A2, NUP205, CLSPN, TXNL4B, RP11-27I1.4, NANOS1, LARP6, GRPEL2, USP10, ZNF778, RP11-665C16.9, CLTCL1, RFPL3S, SMG8, DAXX, GOLGA8H,
CKAP2, KRT18P5, TWNK, ZBTB45, AL135791.1, RPL23AP53, TARS1, ZSCAN32, SLC7A5, RPP38, WDR24, CCNA2, EXOSC10, CSE1L, SLC7A1, NLE1, NUP188, ZNF23, TEDC1, GTF2H2C, FAM216A, PARG, DDIAS, FAM86HP, KIF4A
